microRNA set: NONHSAG013521
Species: Homo sapiens
Database: miEAA, NPInter mature

microRNAs (2):
hsa-miR-186-3p, hsa-miR-488-3p
